Organism: Homo sapiens
Source: ChEA3 tissue library, colon
Content: genes co-expressed with the factor in samples of this tissue

Co-expressed genes (300):
SNRK, HECA, TBC1D9, ITSN2, NFATC2, FNBP1, CYLD, BCL2L11, CDK17, ETS1, SMARCA2, RNF19A, PNRC1, HIPK1, RAPGEF1, PRDM2, CNOT6L, RAB8B, JAK1, FCHSD2, SH2B3, ATOSA, HIVEP2, ARHGEF6, FMNL3,
STK17B, BICRAL, ITPKB, YPEL2, FOSL2, PPP1R16B, YPEL5, GIMAP8, BMP2K, HBP1, SFMBT2, STAT5A, EPS15, IL6ST, SLC12A6, SCARF1, MTMR10, UTRN, SGK1, CEP85L, ATXN7, AKAP13, KAT2B, FKBP5, GAB2,
NFATC1, SSH2, RNF38, SH3TC1, GIMAP6, CELF2, SATB1, DENND3, TCF4, MEF2C, LRRC8C, ARHGAP31, NHSL2, STAB1, PREX1, WSB1, TACC1, IL6R, FLI1, PREX2, SUSD6, GAB1, RCSD1, DENND4A, SYNJ1,
DOCK2, STAT5B, MBNL1, AGO4, CD93, SOS2, KCTD12, NCOA1, BTG1, MAP3K3, KMT2E, MYO9B, CREBBP, HERC1, WWC3, WDR26, NCKAP1L, MDFIC, IQSEC1, TGFBR2, FAM193A, PLCL2, BNIP2, LYST, DOCK8,
MYLIP, ABCA1, PIK3CG, MRC1, ADD1, AC013264.1, LDLRAD4, DYRK1A, KLF9, HIVEP1, IKZF1, PIK3IP1, DPYD, RGCC, SLFN11, UVRAG, GIMAP5, WDR37, DOCK10, KDM2A, S1PR1, FAM107B, RESF1, RAB30, PRKCH,
MEF2A, CSGALNACT1, RASA2, BRD4, IFI16, IPCEF1, ITPR1, PTPN22, ITPRIP, PRKCB, BCL2, NFKB1, SASH1, TNFAIP3, GPRIN3, MIDEAS, DOCK11, PTPRE, ARHGAP17, PECAM1, ITGA4, MCL1, EDEM1, WASF2, ITM2B,
JMJD1C, PLXDC2, BRD10, ANKRD13A, NOD1, ZMIZ1, MAP3K1, KLHL6, NCOA3, CAVIN2, ZCCHC2, N4BP1, GRAP, GVINP1, TMOD2, PPP3CC, MARCHF8, ZSWIM6, TLN1, ZMAT1, ETV6, AFF1, LPAR6, EP300, RAPGEF2,
ELF1, TXLNB, SAMHD1, TDRD10, WIPF1, MAST4, IRAK3, GOLGA8N, KLF6, TTC21A, LAMA4, BCL6, PRKCE, HCLS1, ARRDC2, IL1R1, FBXL3, IL10RA, LRRC70, QKI, MAP3K2, SH3BP5, GNB4, KLHL24, CBLB,
GNAQ, ST8SIA4, MAPRE2, MOB3A, NID1, ZC3HAV1, PIK3CA, ANKRD12, RNF152, SNED1, CXCR4, ELK4, FBXO11, FYN, SERPINB9, KLF12, ZEB2, HEATR5B, RUBCN, MARF1, AKNA, IRS2, ZC3H12C, PTPRB, CARD8,
UBR2, SEMA4D, ZBTB10, CEP68, MFNG, SARAF, SEPTIN6, ADCY4, RYBP, INPP4A, CNTRL, KLF11, CLEC2D, RNF213, PLEKHG1, STAT3, IL7R, DDX17, RAPGEF5, TP53INP1, EPAS1, ELMO1, PTPRC, GIT2, IGF1R,
THBD, CYRIA, KDR, BTK, PIK3R5, PICALM, KLHL3, PLXNA2, ATF7IP, SNX29, ZHX2, FGD5, LAPTM5, ABCG1, GNG2, NXF1, FBXL7, INO80D, HIPK3, GNA13, NLRC3, DNAH1, CTDSP2, MPDZ, NFKBIA,
DOCK4, BMPR2, TLR4, DYSF, TNKS2, ICOS, HDAC7, PDE7A, GRAPL, GAB3, GSAP, PLXND1, RBMS1, FOXN3, CRTC3, MTSS1, RASSF2, SESN3, RC3H1, NFKBIZ, SRGN, KDM6B, BMF, IRF8, CENPUP2

Transcription factor: FOXO1 (forkhead box O1)
